immunoglobulin mediated immune response
Macaca mulatta, Gene Ontology annotations

An immune response mediated by immunoglobulins, whether cell-bound or in solution.

Identifier: GO:0016064
Synonyms: antibody-mediated immune response
Parent terms: is a B cell mediated immunity
Child terms with annotated genes: immunoglobulin production involved in immunoglobulin-mediated immune response (9); type II hypersensitivity (3); humoral immune response mediated by circulating immunoglobulin (12); type I hypersensitivity (1)
Aspect: biological process
Evidence codes: IBA biological aspect of ancestor; IEA electronic annotation

Genes annotated directly (3):
- NXPE3 (neurexophilin and PC-esterase domain family member 3): involved in, IEA
- CD19 (CD19 molecule): involved in, IEA
- CARD9 (caspase recruitment domain family member 9): involved in, IEA

Genes annotated directly: involved in, IBA (54):
A0A0B4J1D2, A0A1D5Q4P2, A0A1D5Q4U0, A0A1D5Q6P8, A0A1D5QG59, A0A1D5QWN5, A0A5F7Z831, A0A5F7ZBK1, A0A5F7ZCW9, A0A5F7ZFP0, A0A5F7ZGG3, A0A5F7ZIK9, A0A5F7ZK07, A0A5F7ZKJ6, A0A5F7ZLX2, A0A5F7ZPD6, A0A5F7ZPE0, A0A5F7ZSD1, A0A5F7ZT89, A0A5F7ZUR1, A0A5F7ZVF3, A0A5F7ZWI2, A0A5F7ZX70, A0A5F7ZYH7, A0A5F8A442,
A0A5F8A587, A0A5F8A5J1, A0A5F8A5V0, A0A5F8A8G1, A0A5F8AB97, A0A5F8ABZ4, A0A5F8AD47, A0A5F8AF16, A0A5F8AGS5, A0A5F8AH97, A0A5F8AHQ4, A0A5F8AK35, A0A5F8AKA0, A0A5F8AL51, A0A5F8APD5, A0A5F8ATP7, CSF2RB, F6QQP0, F7GMK4, FCER1A, FCER1G, FCRLB, H9H2S9, H9H523, H9H5G1,
IGLL1, IL2RB, IL9R, LOC106999628

Further genes annotated to more specific terms (23):
A0A5F8ADS5, C5, SANBR, CD81, PCYT1A, FCGR2A, NBN, FCGR1A, A0A5F8AD54, H9H2V9, BATF, C1S, CD40LG, TRAF3IP2, EXOSC3, ZP3, A0A5F7ZNN1, C1QB, MSH2, F7HL06, C1QC, H9H4Y2, FCGR3
